Organism: Macaca mulatta
Source: Gene Ontology annotations
Aspect: molecular function
Evidence codes: IEA electronic annotation

Genes annotated directly (1):
- CYP21A2 (cytochrome P450 family 21 subfamily A member 2): enables, IEA

GO term: steroid 21-monooxygenase activity
Catalysis of the reaction: A C(21) steroid + [reduced NADPH--hemoprotein reductase] + O2 = a 21-hydroxy-C(21)-steroid + [oxidized NADPH--hemoprotein reductase] + H2O.
Identifier: GO:0004509
Synonyms: steroid 21-hydroxylase activity
Parent terms: is a steroid hydroxylase activity; is a oxidoreductase activity, acting on paired donors, with incorporation or reduction of molecular oxygen, reduced flavin or flavoprotein as one donor, and incorporation of one atom of oxygen
Child terms with annotated genes: 17-hydroxyprogesterone 21-hydroxylase activity (1); progesterone 21-hydroxylase activity (1)
